Organism: Homo sapiens
Source: miEAA, miRTarBase mature

microRNAs (19):
hsa-miR-4668-3p, hsa-miR-4263, hsa-miR-93-3p, hsa-miR-576-5p, hsa-miR-3127-3p, hsa-miR-6867-5p, hsa-miR-548c-3p, hsa-miR-4509, hsa-miR-6756-3p, hsa-miR-7161-5p, hsa-miR-518b, hsa-miR-3613-3p, hsa-miR-548u, hsa-miR-4744, hsa-miR-6749-3p, hsa-miR-4783-5p, hsa-miR-574-5p, hsa-miR-933, hsa-miR-4799-5p

microRNA set: SCN1A
